cancerinduced
Homo sapiens, Harmonizome dataset GeneRIF Biological Term Annotations

Set type: biological term
Association: gene-biological term associations from literature-supported statements describing functions of genes
Measurement: association by literature curation

Genes (7):
- CCL2 (C-C motif chemokine ligand 2)
- BSG (basigin (Ok blood group))
- IGF1R (insulin like growth factor 1 receptor)
- TNFSF11 (TNF superfamily member 11)
- DMD (dystrophin)
- SPHK1 (sphingosine kinase 1)
- DKK1 (dickkopf Wnt signaling pathway inhibitor 1)
